response to amyloid-beta
Bos taurus, Gene Ontology annotations

Any process that results in a change in state or activity of a cell or an organism (in terms of movement, secretion, enzyme production, gene expression, etc.) as a result of a amyloid-beta stimulus.

Identifier: GO:1904645
Synonyms: response to beta-amyloid
Parent terms: is a response to nitrogen compound; is a response to oxygen-containing compound
Child terms with annotated genes: cellular response to amyloid-beta (15)
Aspect: biological process
Evidence codes: IEA electronic annotation

Genes annotated directly: involved in, IEA (6):
MMP9 RAMP3 CACNA1A MMP2 AGER FYN

Further genes annotated to more specific terms (12):
ADRB2, CACNA2D1, EPHA4, GJA1, GRM5, IGF1, ITGA4, LGMN, NGFR, SYK, TLR6, TREM2
